Organism: Nakaseomyces glabratus CBS 138
Source: Gene Ontology annotations
Aspect: molecular function
Evidence codes: IEA electronic annotation

Genes annotated directly (1):
- CAGL0D02464g: enables, IEA

GO term: phosphatidylinositol-3,5-bisphosphate 5-phosphatase activity
Catalysis of the reaction: a 1,2-diacyl-sn-glycero-3-phospho-(1D-myo-inositol-3,5-bisphosphate) + H2O = a 1,2-diacyl-sn-glycero-3-phospho-(1D-myo-inositol-3-phosphate) + phosphate.
Identifier: GO:0043813
Synonyms: phosphatidylinositol 3,5-bisphosphate 5-phosphatase activity
Parent terms: is a phosphatidylinositol phosphate 5-phosphatase activity; is a phosphatidylinositol-3,5-bisphosphate phosphatase activity
